# PD241630

Organism: Homo sapiens
Source: Probes & Drugs

Targets (4):
- PPO1: biochemical pActivity 4.82
- PPO2: biochemical pActivity 4.82
- PPO3: biochemical pActivity 4.82
- PPO4: biochemical pActivity 4.82
